# phosphatidylinositol 3-kinase complex, class IA

Organism: Caenorhabditis elegans
Source: Gene Ontology annotations
Aspect: cellular component
Evidence codes: IBA biological aspect of ancestor

A class I phosphatidylinositol 3-kinase complex that possesses 1-phosphatidylinositol-4-phosphate 3-kinase activity; comprises a catalytic class IA phosphoinositide 3-kinase (PI3K) subunit and an associated SH2 domain-containing regulatory subunit that is a member of a family of related proteins often called p85 proteins. Through the interaction with the SH2-containing adaptor subunits, Class IA PI3K catalytic subunits are linked to tyrosine kinase signaling pathways.

Genes annotated directly (1):
- aap-1 (SH2 domain-containing protein): part of, IBA

Identifier: GO:0005943
Synonyms: 1-phosphatidylinositol-4-phosphate 3-kinase, class IA complex; 1-phosphatidylinositol-4-phosphate kinase, class IA complex; class IA PI3K complex; phosphoinositide 3-kinase complex, class IA
Parent terms: is a phosphatidylinositol 3-kinase complex, class I
